Set: Natural Killer T Cell (id:452)
Species: Homo sapiens
Database: Enrichr library HuBMAP ASCT plus B augmented w RNAseq Coexpression
Set type: marker genes of a cell type
Resource: https://hubmapconsortium.github.io/ccf-asct-reporter/

Genes (100):
- ACAP1 (ArfGAP with coiled-coil, ankyrin repeat and PH domains 1)
- AOAH (acyloxyacyl hydrolase)
- ARHGAP30 (Rho GTPase activating protein 30)
- ARHGAP9 (Rho GTPase activating protein 9)
- BIN2 (bridging integrator 2)
- C11orf21 (chromosome 11 open reading frame 21)
- CCL5 (C-C motif chemokine ligand 5)
- CD2 (CD2 molecule)
- CD244 (CD244 molecule)
- CD247 (CD247 molecule)
- CD28 (CD28 molecule)
- CD300A (CD300a molecule)
- CD3D (CD3 delta subunit of T-cell receptor complex)
- CD3E (CD3 epsilon subunit of T-cell receptor complex)
- CD3G (CD3 gamma subunit of T-cell receptor complex)
- CD40LG (CD40 ligand)
- CD48 (CD48 molecule)
- CD5 (CD5 molecule)
- CD52 (CD52 molecule)
- CD53 (CD53 molecule)
- CD6 (CD6 molecule)
- CD8B (CD8 subunit beta)
- CD96 (CD96 molecule)
- CST7 (cystatin F)
- CTSW (cathepsin W)
- CXCR3 (C-X-C motif chemokine receptor 3)
- CYTH4 (cytohesin 4)
- CYTIP (cytohesin 1 interacting protein)
- DOK2 (docking protein 2)
- DPEP2 (dipeptidase 2)
- FASLG (Fas ligand)
- FCRL6 (Fc receptor like 6)
- GBP5 (guanylate binding protein 5)
- GIMAP1 (GTPase, IMAP family member 1)
- GIMAP5 (GTPase, IMAP family member 5)
- GIMAP7 (GTPase, IMAP family member 7)
- GMFG (glia maturation factor gamma)
- GNLY (granulysin)
- GPR171 (G protein-coupled receptor 171)
- GPR174 (G protein-coupled receptor 174)
- GPR65 (G protein-coupled receptor 65)
- GRAP2 (GRB2 related adaptor protein 2)
- GZMA (granzyme A)
- GZMB (granzyme B)
- GZMH (granzyme H)
- GZMK (granzyme K)
- GZMM (granzyme M)
- HCST (hematopoietic cell signal transducer)
- ICOS (inducible T cell costimulator)
- IKZF1 (IKAROS family zinc finger 1)
- IL16 (interleukin 16)
- IL18RAP (interleukin 18 receptor accessory protein)
- IL2RB (interleukin 2 receptor subunit beta)
- IL2RG (interleukin 2 receptor subunit gamma)
- ITGAL (integrin subunit alpha L)
- ITK (IL2 inducible T cell kinase)
- JAML (junction adhesion molecule like)
- KLRB1 (killer cell lectin like receptor B1)
- LCK (LCK proto-oncogene, Src family tyrosine kinase)
- LCP2 (lymphocyte cytosolic protein 2)
- LTB (lymphotoxin beta)
- MYO1G (myosin IG)
- NCR3 (natural cytotoxicity triggering receptor 3)
- NKG7 (natural killer cell granule protein 7)
- P2RY10 (P2Y receptor family member 10)
- PARVG (parvin gamma)
- PRF1 (perforin 1)
- PSTPIP1 (proline-serine-threonine phosphatase interacting protein 1)
- PTPRC (protein tyrosine phosphatase receptor type C)
- PTPRCAP (protein tyrosine phosphatase receptor type C associated protein)
- PYHIN1 (pyrin and HIN domain family member 1)
- RASAL3 (RAS protein activator like 3)
- RUNX3 (RUNX family transcription factor 3)
- S1PR4 (sphingosine-1-phosphate receptor 4)
- SASH3 (SAM and SH3 domain containing 3)
- SELL (selectin L)
- SH2D1A (SH2 domain containing 1A)
- SIRPG (signal regulatory protein gamma)
- SLAMF1 (signaling lymphocytic activation molecule family member 1)
- SLAMF6 (SLAM family member 6)
- SNX20 (sorting nexin 20)
- TAGAP (T cell activation RhoGTPase activating protein)
- TBC1D10C (TBC1 domain family member 10C)
- TBX21 (T-box transcription factor 21)
- THEMIS (thymocyte selection associated)
- TIGIT (T cell immunoreceptor with Ig and ITIM domains)
- TNFSF8 (TNF superfamily member 8)
- TRAC (T cell receptor alpha constant)
- TRAF3IP3 (TRAF3 interacting protein 3)
- TRAT1 (T cell receptor associated transmembrane adaptor 1)
- TRBC1 (T cell receptor beta constant 1)
- TRBV19 (T cell receptor beta variable 19)
- TRBV29-1 (T cell receptor beta variable 29-1)
- TRBV5-1 (T cell receptor beta variable 5-1)
- TRBV7-2 (T cell receptor beta variable 7-2)
- TRDC (T cell receptor delta constant)
- TRGC2 (T cell receptor gamma constant 2)
- TRGV10 (T cell receptor gamma variable 10 (non-functional))
- UBASH3A (ubiquitin associated and SH3 domain containing A)
- ZAP70 (zeta chain of T cell receptor associated protein kinase 70)
